GOMF_DOUBLE_STRANDED_DNA_3_5_DNA_EXONUCLEASE_ACTIVITY
Mus musculus, MSigDB 2026.2.Mm, GO molecular function

double-stranded DNA 3'-5' DNA exonuclease activity

Exact source: GO:0008311

Members (5):
Apex1, Apex2, Rad9a, Trex1, Trex2
